# TTC30A

Organism: Homo sapiens
Source: Enrichr library BioPlex 2017
Set type: proteins that physically interact with the named protein or belong to its complex
Resource: http://bioplex.hms.harvard.edu/

Genes (20):
ANKRD55, ARL13B, CLTCL1, FGF8, IFT172, IFT20, IFT22, IFT27, IFT38, IFT46, IFT52, IFT54, IFT56, IFT57, IFT74, IFT80, IFT81, IFT88, JPH1, SERPINB2
